Organism: Homo sapiens
Source: Enrichr library Rummagene kinases
Set type: gene sets mined from supplementary tables of open-access papers
Resource: https://rummagene.com/

Genes (37):
- STK11 (serine/threonine kinase 11)
- TMEM127 (transmembrane protein 127)
- RRM1 (ribonucleotide reductase catalytic subunit M1)
- PDSS2 (decaprenyl diphosphate synthase subunit 2)
- PIK3C3 (phosphatidylinositol 3-kinase catalytic subunit type 3)
- RAD51B (RAD51 paralog B)
- TNFRSF14 (TNF receptor superfamily member 14)
- PTPRD (protein tyrosine phosphatase receptor type D)
- ROS1 (ROS proto-oncogene 1, receptor tyrosine kinase)
- NFKBIA (NFKB inhibitor alpha)
- MLH3 (mutL homolog 3)
- SMARCB1 (SWI/SNF related BAF chromatin remodeling complex subunit B1)
- RYBP (RING1 and YY1 binding protein)
- STAT3 (signal transducer and activator of transcription 3)
- MAX (MYC associated transcriptional regulator X)
- SF3B1 (splicing factor 3b subunit 1)
- PMS2 (PMS1 homolog 2, mismatch repair system component)
- RHOA (ras homolog family member A)
- ZNF180 (zinc finger protein 180)
- MST1R (macrophage stimulating 1 receptor)
- REL (REL proto-oncogene, NF-kB subunit)
- MYCN (MYCN proto-oncogene, bHLH transcription factor)
- PIK3CG (phosphatidylinositol-4,5-bisphosphate 3-kinase catalytic subunit gamma)
- PTCH1 (patched 1)
- WASF3 (WASP family member 3)
- NCOA3 (nuclear receptor coactivator 3)
- TSHR (thyroid stimulating hormone receptor)
- SHQ1 (SHQ1, H/ACA ribonucleoprotein assembly factor)
- PRKN (parkin RBR E3 ubiquitin protein ligase)
- XPA (XPA, DNA damage recognition and repair factor)
- SPEN (spen family transcriptional repressor)
- POLQ (DNA polymerase theta)
- NRAS (NRAS proto-oncogene, GTPase)
- ELOC (elongin C)
- XRCC2 (X-ray repair cross complementing 2)
- MED23 (mediator complex subunit 23)
- TAP1 (transporter 1, ATP binding cassette subfamily B member)

Gene set: PMC10328386-DataSheet 1.pdf-1-MAP2K2 MAP2K2
Study: PMC10328386
